decanoate-CoA ligase activity
Bos taurus, Gene Ontology annotations

Catalysis of the reaction: ATP + decanoate + CoA = AMP + diphosphate + decanoyl-CoA.

Identifier: GO:0102391
Parent terms: is a medium-chain fatty acid-CoA ligase activity
Aspect: molecular function
Evidence codes: IDA direct assay; IEA electronic annotation

Genes annotated directly (1):
- ACSM1 (acyl-CoA synthetase medium chain family member 1): enables, IDA PMID:11382754; IEA
